# MP_VEIN_STENOSIS

Organism: Mus musculus
Source: MSigDB 2026.2.Mm, Mammalian Phenotype Ontology

abnormal narrowing or constriction of one or more veins

Members (19):
1700067K01Rik, Adm, Atp11a, B9d2, Cfap53, Chst11, Chtop, Cmip, D930028M14Rik, Flvcr2, Nsun2, Pam, Psph, Pth1r, Setd5, Slc25a20, Traf6, Trp53bp2, Zmynd11

Exact source: MP:0031477
